# ZNF10 (zinc finger protein 10)

Organism: Homo sapiens
Source: ChEA3 tissue library, fibroblast
Content: genes co-expressed with the factor in samples of this tissue

Co-expressed genes (300):
RP1-292L20.2, AC072052.7, RP11-120I21.3, SAXO1, C22orf15, RPL12P48, TEKT5, RPL31P2, MTND4P15, DMTF1, CTD-2540L5.9, RP11-439M15.1, TIGD3, CTC-559E9.9, FAM218A, HSPE1P19, RP11-63P12.2, RP11-12D5.3, ABCA1, XXBAC-B444P24.10, WSB1, RP11-736N17.11, RUNX1T1, CTD-2014N11.2, RPL7P39,
RP11-477E3.2, HMGN2P20, SDR9C7, LRRC56, RBM26, AC105402.2, RP5-1100E15.4, REV3L, RP11-1378G18.1, RP11-147I11.1, DCUN1D4, FMO5, PTEN, RP11-73B8.1, RPL21P11, SCN3B, CTB-47B8.1, ZNF677, RP11-337A23.5, DPY19L4, REV1, PRMT8, CDX1, CYCSP12, RP11-236P24.1,
PFKFB2, HNRNPA1P21, CFHR2, LL0XNC01-116E7.1, MTCO1P51, FAM171B, ARL6IP1P3, THUMPD1, CYP17A1, MAGEB10, NCOR1P3, RPL7P50, ANKMY2, PCMTD2, GAPDHP74, AKTIP, RP11-713C19.2, ATRX, RBMS3, RP11-435I10.3, VSTM2A, NKTR, PPIAL4F, EPM2AIP1, RPL23AP1,
KCTD9P4, AC100821.1, RPL7P56, RP11-272L13.4, PPP4R4, IFT80, DEFA7P, HERPUD2, ACTRT3, ANKRD36, HEATR5B, RP11-415K20.1, SEC14L4, PCDHB11, TMEM52B, CH507-254M2.5, SPATA6, RPL7P2, GTPBP10, NLRP11, SFMBT1, TBL1XR1, RP11-1006G14.3, PIAS1, UBR2,
CCL22, SEC14L3, NAIP, GPR132, EEF1AKMT3, RP4-717I23.2, HNRNPA1P2, CSNK1A1, POLI, FGF7, SHLD2P3, RP11-362F19.2, TLK1, EPS15P1, OGT, MIER1, RAP2B, ZNF181, GPR12, HOATZ, ARID4B, EEF1A1P2, NPHS1, RP11-52B19.10, CLDN12,
SLC5A4, RPS27P25, PRPF39, SLC47A1, KRT32, ZFAND1, BCAS2P1, AC092642.1, RPL7P33, TUBB4BP2, TTLL7, ZNF250, ZNF780B, CCDC14, HIBCH, GLYATL1P1, TBX6, GLYATL1P2, CFAP299, TAF9P1, TAF9P2, RP11-111F16.2, FNIP1, ZNF254, PPIL3,
PDCD4, GYPB, STK24P1, TRA2A, MAL, DGKB, TSGA10, KCNH6, RP11-108K14.8, AKAP9, TMC8, NFIA, NDUFB5, MTCO3P21, RPL3P7, PTBP2, RP11-49I11.2, TRMT61B, RP11-573G6.2, MORF4L1, RP11-570G20.1, FBXL9P, BORCS5, SETBP1, RFX3,
STAC2, DPYSL2, PCDHA10, RWDD2A, ORC5, C5orf22, ANKRD10, PHB1P16, C22orf42, ATAD1, C6orf141, MED31, SEC22B, FAM217B, CEP57, ZNF665, TRMT5, DAPL1, LDHBP1, NIP7P3, EPHA10, ARID5B, ZKSCAN7, LIM2, RP11-345P4.6,
FTLP14, RPL7P54, RP11-460G11.2, PPP1CB, OR7E39P, SKP1P1, TSPAN16, TBC1D27P, ZHX2, EEF1A1P25, CDC42BPA, TTBK2, RPL12P17, EDA2R, RP5-1068B5.1, MTND4P11, ZNF682, SLC35D2, IBTK, RMND5A, MGST1, IL9RP4, KRT18P6, SERPINB9, PAQR6,
WDR35, MTATP6P17, AMN1, RPS15AP32, ZNF2, RP11-244F12.1, MCPH1, PAQR8, OR7E43P, ERO1A, EEF1GP1, RP11-490K7.1, ZNF846, CH17-223I5.7, RP11-346D6.4, RP11-466F5.6, BSPRY, FAM151A, RP5-966M1.5, RP11-619A10.1, SPEF1, ZFP14, ZNF14, AC019084.7, RP11-255M6.1,
RP11-744K17.3, CIROZ, MOB1A, SLC66A1LP, DAP3P1, SPANXD, SLC9B1, RPL21P6, MRPL9P1, CREBRF, CTD-2102P23.1, ZNF548, UQCRC2P1, RP11-85G20.1, RPL12P34, B3GAT1, N4BP2L2, ZNF253, PFKFB1, MRPL32, SRGAP2C, LCLAT1, KYAT3, MYOZ3, IFITM2,
RP11-472I20.5, METAP1D, ZNF555, MFHAS1, TOMM20P2, CPEB4, UBE2V1P1, TXLNB, GYPA, ZNF107, IL10, ZC3H11A, ZNF17, RGPD6, HSPD1P11, KCNMB3, ZC2HC1A, CTC-278L1.1, ADRB3, C6orf163, RP11-30K9.1, SLC13A5, STK32A, TMEM60, RPL36AP15
